DNA topoisomerase type II (double strand cut, ATP-hydrolyzing) complex
Mus musculus, Gene Ontology annotations

Complex that possesses DNA topoisomerase II (double strand cut, ATP-hydrolyzing) activity.

Identifier: GO:0009330
Parent terms: is a catalytic complex
Aspect: cellular component
Evidence codes: IEA electronic annotation; IPI physical interaction; ISO sequence orthology

Genes annotated directly (3):
- Spo11 (SPO11 initiator of meiotic double stranded breaks): part of, IPI PMID:26917764
- Top6bl (TOP6B like initiator of meiotic double strand breaks): part of, IPI PMID:26917764
- Top2a (topoisomerase (DNA) II alpha): part of, ISO; IEA
